Regulon: CBF4 binding targets (part 2 of 2)
Species: Arabidopsis thaliana
Database: Plant Cistrome DAP-seq (O'Malley et al. 2016)
Family: AP2EREBP
Product: C-repeat-binding factor 4
GEO sample: GSM1925061
Assay: DAP-seq on native, methylated leaf genomic DNA
Peaks: 10898
Target rule: peak summit from 1,000 bp upstream to 200 bp downstream of the gene start

Genes with a peak near their start, continued:
AT4G16980, AT4G17098, AT4G17100, AT4G17140, AT4G17180, AT4G17260, AT4G17310, AT4G17350, AT4G17453, AT4G17480, AT4G17540, AT4G17560, AT4G17718, AT4G17760, AT4G18030, AT4G18060, AT4G18070, AT4G18300, AT4G18335, AT4G18450, AT4G18520, AT4G18530, AT4G18630, AT4G18680, AT4G18950,
AT4G18975, AT4G19130, AT4G19140, AT4G19240, AT4G19380, AT4G19400, AT4G19410, AT4G19470, AT4G19480, AT4G19610, AT4G19670, AT4G19720, AT4G20030, AT4G20190, AT4G20210, AT4G20220, AT4G20690, AT4G20840, AT4G21010, AT4G21020, AT4G21140, AT4G21300, AT4G21570, AT4G21740, AT4G21890,
AT4G21902, AT4G21903, AT4G21920, AT4G21926, AT4G21930, AT4G22160, AT4G22165, AT4G22265, AT4G22290, AT4G22350, AT4G22360, AT4G22380, AT4G22460, AT4G22610, AT4G22635, AT4G23030, AT4G23420, AT4G23520, AT4G23540, AT4G23620, AT4G23760, AT4G23780, AT4G23930, AT4G23950, AT4G24090,
AT4G24130, AT4G24160, AT4G24170, AT4G24204, AT4G24231, AT4G24550, AT4G24805, AT4G24830, AT4G24860, AT4G25433, AT4G25550, AT4G25660, AT4G25707, AT4G25930, AT4G26040, AT4G26055, AT4G26340, AT4G26380, AT4G26540, AT4G26860, AT4G26940, AT4G26980, AT4G27290, AT4G27510, AT4G27530,
AT4G27560, AT4G27585, AT4G27590, AT4G27720, AT4G27840, AT4G27880, AT4G27930, AT4G28140, AT4G28150, AT4G28160, AT4G28200, AT4G28405, AT4G28410, AT4G28460, AT4G28480, AT4G28564, AT4G28570, AT4G28703, AT4G28780, AT4G28920, AT4G28930, AT4G29070, AT4G29390, AT4G29400, AT4G29440,
AT4G29560, AT4G29570, AT4G29580, AT4G29630, AT4G29640, AT4G29690, AT4G29735, AT4G30097, AT4G30100, AT4G30150, AT4G30240, AT4G30460, AT4G30650, AT4G30780, AT4G30830, AT4G31010, AT4G31030, AT4G31136, AT4G31140, AT4G31270, AT4G31290, AT4G31441, AT4G31460, AT4G31470, AT4G31480,
AT4G31570, AT4G31760, AT4G31830, AT4G31875, AT4G31930, AT4G32050, AT4G32120, AT4G32140, AT4G32190, AT4G32272, AT4G32290, AT4G32342, AT4G32350, AT4G32530, AT4G32800, AT4G32924, AT4G32930, AT4G33040, AT4G33060, AT4G33070, AT4G33355, AT4G33370, AT4G33380, AT4G33800, AT4G33905,
AT4G33930, AT4G33960, AT4G33980, AT4G34300, AT4G34332, AT4G34412, AT4G34415, AT4G34450, AT4G34480, AT4G34540, AT4G34760, AT4G34930, AT4G34960, AT4G35025, AT4G35030, AT4G35725, AT4G35730, AT4G35810, AT4G35820, AT4G36010, AT4G36052, AT4G36440, AT4G36500, AT4G36510, AT4G36580,
AT4G36640, AT4G36660, AT4G36808, AT4G36840, AT4G37295, AT4G37550, AT4G37820, AT4G37895, AT4G38090, AT4G38092, AT4G38140, AT4G38150, AT4G38260, AT4G38401, AT4G38405, AT4G38410, AT4G38560, AT4G38640, AT4G38650, AT4G38760, AT4G38810, AT4G38940, AT4G39170, AT4G39520, AT4G39550,
AT4G39560, AT4G39570, AT4G39580, AT4G39810, AT4G39838, AT4G39952, AT4G40011, AT5G01030, AT5G01170, AT5G01280, AT5G01290, AT5G01380, AT5G01595, AT5G01610, AT5G01670, AT5G01740, AT5G01750, AT5G01780, AT5G01790, AT5G01850, AT5G01881, AT5G01970, AT5G01980, AT5G02021, AT5G02090,
AT5G02450, AT5G02540, AT5G02570, AT5G02615, AT5G02710, AT5G02815, AT5G03030, AT5G03100, AT5G03130, AT5G03450, AT5G03545, AT5G03660, AT5G04160, AT5G04170, AT5G04250, AT5G04386, AT5G04420, AT5G05180, AT5G05190, AT5G05220, AT5G05330, AT5G05430, AT5G05435, AT5G05510, AT5G05520,
AT5G05530, AT5G05598, AT5G05670, AT5G05750, AT5G05790, AT5G05795, AT5G05800, AT5G06165, AT5G06370, AT5G06380, AT5G06570, AT5G06700, AT5G06750, AT5G06755, AT5G06865, AT5G06970, AT5G06980, AT5G07030, AT5G07135, AT5G07140, AT5G07322, AT5G07580, AT5G07760, AT5G07950, AT5G07960,
AT5G07970, AT5G07980, AT5G08200, AT5G08315, AT5G08320, AT5G08360, AT5G08390, AT5G08391, AT5G08540, AT5G09380, AT5G09390, AT5G09540, AT5G09770, AT5G09850, AT5G09975, AT5G09976, AT5G10110, AT5G10120, AT5G10130, AT5G10290, AT5G10320, AT5G10350, AT5G10400, AT5G10410, AT5G10700,
AT5G10710, AT5G10730, AT5G10820, AT5G10900, AT5G10910, AT5G10946, AT5G11027, AT5G11225, AT5G11230, AT5G11325, AT5G11416, AT5G11425, AT5G11570, AT5G11580, AT5G11650, AT5G11720, AT5G11770, AT5G11810, AT5G11850, AT5G11900, AT5G12000, AT5G12240, AT5G12270, AT5G12340, AT5G12470,
AT5G12930, AT5G13030, AT5G13070, AT5G13200, AT5G13210, AT5G13260, AT5G13310, AT5G13370, AT5G13560, AT5G13830, AT5G14050, AT5G14080, AT5G14210, AT5G14360, AT5G14370, AT5G14440, AT5G14450, AT5G14540, AT5G14580, AT5G14590, AT5G14600, AT5G14680, AT5G15060, AT5G15070, AT5G15140,
AT5G15220, AT5G15260, AT5G15581, AT5G15610, AT5G15660, AT5G15740, AT5G15750, AT5G15820, AT5G15853, AT5G15870, AT5G15880, AT5G15910, AT5G16010, AT5G16100, AT5G16160, AT5G16210, AT5G16280, AT5G16420, AT5G16550, AT5G17040, AT5G17210, AT5G17360, AT5G17460, AT5G17500, AT5G17540,
AT5G17570, AT5G17590, AT5G17650, AT5G17795, AT5G17830, AT5G17840, AT5G17847, AT5G18180, AT5G18210, AT5G18220, AT5G18260, AT5G18360, AT5G18390, AT5G18525, AT5G18540, AT5G18590, AT5G18630, AT5G18700, AT5G18710, AT5G18850, AT5G18970, AT5G19025, AT5G19030, AT5G19070, AT5G19100,
AT5G19151, AT5G19230, AT5G19370, AT5G19440, AT5G19640, AT5G19740, AT5G19840, AT5G19940, AT5G19950, AT5G19960, AT5G20060, AT5G20110, AT5G20160, AT5G20225, AT5G20580, AT5G20790, AT5G20890, AT5G21020, AT5G21100, AT5G22070, AT5G22090, AT5G22100, AT5G22180, AT5G22320, AT5G22490,
AT5G22540, AT5G22545, AT5G22810, AT5G22820, AT5G22840, AT5G23110, AT5G23330, AT5G23350, AT5G23360, AT5G23610, AT5G23900, AT5G23903, AT5G23920, AT5G23950, AT5G23989, AT5G24170, AT5G24200, AT5G24340, AT5G24570, AT5G24580, AT5G24760, AT5G24840, AT5G25030, AT5G25040, AT5G25360,
AT5G25470, AT5G25530, AT5G25752, AT5G25754, AT5G25960, AT5G26110, AT5G26260, AT5G26330, AT5G26680, AT5G26740, AT5G26790, AT5G26912, AT5G27370, AT5G27460, AT5G27470, AT5G27510, AT5G33330, AT5G34871, AT5G35100, AT5G35460, AT5G35510, AT5G35830, AT5G35870, AT5G37170, AT5G37440,
AT5G37480, AT5G37490, AT5G37540, AT5G37550, AT5G37750, AT5G38155, AT5G38197, AT5G38210, AT5G38240, AT5G38340, AT5G38490, AT5G38650, AT5G38720, AT5G38730, AT5G38750, AT5G38820, AT5G39000, AT5G39010, AT5G39020, AT5G39090, AT5G39230, AT5G39365, AT5G39370, AT5G39410, AT5G39560,
AT5G39570, AT5G39590, AT5G39630, AT5G39730, AT5G39785, AT5G39940, AT5G40000, AT5G40310, AT5G40316, AT5G40405, AT5G40540, AT5G40670, AT5G40790, AT5G40800, AT5G40830, AT5G41030, AT5G41110, AT5G41180, AT5G41265, AT5G41280, AT5G41350, AT5G41450, AT5G41460, AT5G41470, AT5G41590,
AT5G41620, AT5G41850, AT5G41940, AT5G42053, AT5G42060, AT5G42200, AT5G42210, AT5G42290, AT5G42370, AT5G42570, AT5G42825, AT5G42850, AT5G42860, AT5G42895, AT5G42905, AT5G42910, AT5G43020, AT5G43211, AT5G43230, AT5G43410, AT5G43620, AT5G43680, AT5G43950, AT5G44320, AT5G44330,
AT5G44360, AT5G44530, AT5G44565, AT5G44574, AT5G44680, AT5G44710, AT5G44720, AT5G44850, AT5G44900, AT5G44980, AT5G45230, AT5G45360, AT5G45410, AT5G45430, AT5G45520, AT5G45630, AT5G45730, AT5G45910, AT5G45920, AT5G45950, AT5G46020, AT5G46025, AT5G46600, AT5G46640, AT5G46720,
AT5G46730, AT5G46874, AT5G47090, AT5G47229, AT5G47290, AT5G47300, AT5G47360, AT5G47380, AT5G47570, AT5G47590, AT5G47620, AT5G47660, AT5G47690, AT5G48020, AT5G48340, AT5G48540, AT5G48750, AT5G49110, AT5G49138, AT5G49280, AT5G49320, AT5G49370, AT5G49435, AT5G49525, AT5G49530,
AT5G49555, AT5G49610, AT5G49800, AT5G49840, AT5G49900, AT5G49920, AT5G50040, AT5G50100, AT5G51130, AT5G51140, AT5G51180, AT5G51250, AT5G51360, AT5G51380, AT5G51420, AT5G51490, AT5G51880, AT5G51900, AT5G52130, AT5G52180, AT5G52390, AT5G52410, AT5G52450, AT5G52550, AT5G52552,
AT5G52580, AT5G52660, AT5G53050, AT5G53260, AT5G53270, AT5G53420, AT5G53588, AT5G53590, AT5G54040, AT5G54050, AT5G54067, AT5G54165, AT5G54210, AT5G54300, AT5G54531, AT5G54540, AT5G54585, AT5G54720, AT5G54850, AT5G54855, AT5G54970, AT5G54980, AT5G55110, AT5G55330, AT5G55400,
AT5G55410, AT5G55505, AT5G55508, AT5G55580, AT5G55780, AT5G55855, AT5G55856, AT5G55893, AT5G56020, AT5G56140, AT5G56160, AT5G56570, AT5G56940, AT5G57000, AT5G57080, AT5G57300, AT5G57310, AT5G57330, AT5G57510, AT5G57570, AT5G57720, AT5G57760, AT5G57830, AT5G57887, AT5G58000,
AT5G58005, AT5G58020, AT5G58030, AT5G58100, AT5G58480, AT5G58490, AT5G58510, AT5G58520, AT5G58610, AT5G58740, AT5G58750, AT5G58800, AT5G59080, AT5G59140, AT5G59240, AT5G59305, AT5G59450, AT5G59480, AT5G59732, AT5G59760, AT5G59830, AT5G59840, AT5G59945, AT5G59950, AT5G60142,
AT5G60150, AT5G60460, AT5G60470, AT5G60670, AT5G60820, AT5G60990, AT5G61050, AT5G61140, AT5G61290, AT5G61330, AT5G61400, AT5G61412, AT5G61495, AT5G61510, AT5G61630, AT5G61710, AT5G61880, AT5G61890, AT5G61940, AT5G61990, AT5G62130, AT5G62290, AT5G62330, AT5G62350, AT5G62360,
AT5G62510, AT5G62660, AT5G62860, AT5G62930, AT5G63100, AT5G63130, AT5G63170, AT5G63370, AT5G63380, AT5G63410, AT5G63690, AT5G63820, AT5G63900, AT5G63930, AT5G64090, AT5G64160, AT5G64450, AT5G64480, AT5G64730, AT5G64780, AT5G64790, AT5G65130, AT5G65240, AT5G65300, AT5G65620,
AT5G65650, AT5G65860, AT5G65880, AT5G65960, AT5G66000, AT5G66060, AT5G66150, AT5G66260, AT5G66310, AT5G66470, AT5G66500, AT5G66590, AT5G66710, AT5G66755, AT5G66780, AT5G66810, AT5G66840, AT5G67010, AT5G67020, AT5G67090, AT5G67170, AT5G67510, ATA20, ATAF2, ATB' GAMMA,
ATCES1, ATCHR12, ATCHX8, ATCSA-1, ATCSLB05, ATECP31, ATG18C, ATGLR1.2, ATGP4, ATGRIP, ATHXK4, ATI1, ATI2, AtIPCS3, ATJ6, ATK1, ATK2, ATK3, AtkdsA1, ATMAP4K ALPHA1, ATN1, AtPOT1a, ATS2, ATS9, ATSBT5.2,
ATSDI1, ATSK12, ATSPO11-1, ATSTE24, ATTPPA, ATTRX4, ATU2AF35A, AtVEX1, ATX1, ATXR6, ATXRCC1, AUF1, AUF2, AUG4, AUL1, AXS2, AZG1, BAG4, BAG7, BAM6, BARD1, BAS, BBX21, BBX8, BCA5,
BEH3, BET10, BETA-OHASE 2, BETA-VPE, BGAL14, BGAL2, BGAL3, BGLU1, BGLU10, BGLU17, BGLU19, BGLU25, BGLU3, BGLU7, BGLU8, BGLU9, bHLH093, bHLH121, BHLH32, BHLH92, BIG, BIL4, BIN2, BLH4, BMY2,
BNS, BON2, BOP1, BOR5, BPG2, BPM1, BPM5, BS14A, BSK10, BSK3, BSK4, BSK7, BSK9, BT2, BT3, BT5, BTI3, BUBR1, bZIP16, BZIP25, bZIP44, bZIP70, BZO1, BZO2H1, c-NAD-MDH2,
CA1, CA2, CAC2, CAC3, CAD5, CAD9, CAK1AT, CAK4, CAM5, CAND1, Cand2, CASP1, CAT4, CAT5, CAX2, CB5-A, CBL10, CBR, CcdA, CCP2, CCR1, CCT2, CDC25, CDC48C, CDKB1;2,
CDT1, CEJ1, CEL5, CEN2, CER4, CER7, CESA1, CESA2, CESA5, CEV1, CGR3, ChiC, CHR1, CHR5, CHX14, CHX18, CHX25, CIB1, CIL, CINV1, CIP7, CIPK25, CIPK5, CK1, CKB1,
ckl10, CKL13, ckl4, ckl8, CKS, CLC-D, CLE13, CLE14, CLE19, CLE3, CLE41, CLE43, CLO4, CLPB2, CLPC1, CLPS3, CLPS5, CMT1, CNGC10, CNGC15, CNGC16, CNI1, CNX2, CNX7, COB,
COL1, COL3, COL4, COL5, COQ3, COR15A, COR15B, COR314-TM2, COR413-PM1, COR413IM1, COR47, COX17, COX6B, CP1, CP31B, CPB, cpHsc70-2, CPK15, CPK25, CPK4, Cpn60alpha2, Cpn60beta4, CPNIFS, CPR1, CPSF73-II,
cPT5, CR4, CRD1, CRF2, CRF3, CRF4, CRF7, CRK32, CRK41, CRSH, CRY2, CS26, CSD2, CSI1, CSLD3, CSLG1, CSTF77, CSY3, CTF18, CUC1, CUE1, CUL3, CXE12, CXE13, CXIP1,
CXIP4, CYCD7;1, cycp3;1, CYP705A13, CYP705A15, CYP705A23, CYP705A4, CYP705A8, CYP707A4, CYP709B2, CYP71A13, CYP71A19, CYP71B10, CYP72A15, CYP72A7, CYP76C2, CYP76C4, CYP76C6, CYP76C7, CYP77B1, CYP81D5, CYP81F2, CYP83A1, CYP94C1, CYP96A3,
CYP96A4, CYP96A5, CYS1, CYSA, CYSB, DBP1, DCL2, DCP2, DEAR2, DEAR3, DEG14, DEG3, DEP, DES1, DGD1, DGK1, DGK7, DGR1, DGS1, DHAR1, DI21, DIC3, DIR5, DL1B, DL1C,
DL1D, DMS11, DOF2, DOF6, DPA4, DPBF2, DPL1, DPMS2, DRB4, DRH1, DRIP1, DRP3B, DRP5A, DRT102, DTX35, E13L3, E2F3, EBF1, EBS3, EC1.5, ECP63, ECR1, ECT6, EDA1, EDA10,
EDA11, EDA14, EDA16, EDA3, EDA30, EDM2, EER5, EFR, EGY2, EHB1, EHD2, EICBP.B, eIFiso4G1, ELC, ELI3-2, ELIP2, ELO3, EMB1006, EMB1030, emb1129, emb1187, emb1473, EMB1674, EMB1687, emb1692,
EMB175, EMB1789, EMB1895, EMB1923, EMB2219, emb2394, emb2411, EMB2423, emb2444, EMB2730, emb2742, EMB2759, EMB2788, EMB3011, EMB3135, EMF1, EML3, ENO1, ENODL1, ENODL14, ENODL17, ENODL19, ENODL2, EPS1, ER,
ERD1, ERD10, ERD14, ERD3, ERD7, ERD9, ERF11, ERF38, ERF5, ERF71, ERF9, ERH3, ERL2, ESC, ESE2, ESL1, ESP1, ETG1, ETP1, EXL4, EXL7, EXLA2, EXLA3, EXO70D1, EXO70H3,
EXPA12, EXPB1, EXPB3, EYE, FAAH, FAB1A, FACT, FAD6, FAH1, FAR1, FAS2, FBA8, FBH1, FBP7, FBS1, FBW2, FDM3, FEI2, Fes1A, Fes1C, Fh5, FHY1, FIB, FIP1, FIP2,
FLA13, FLA16, FLA8, FLC, FOP1, FP6, FPF1, FPS2, FRA1, FRS10, FRS2, FRS6, FRS9, FRUCT5, FSD3, FT1, FtsHi1, FU, FUS9, FUT8, FZF, G3Pp4, G6PD5, GA20OX3, GA3OX4,
GAE6, GALS1, GAMMA CA1, GAMMA-H2AX, GASA3, GATA11, GATA12, GATA26, GATA6, GATA7, GATL3, GATL5, GAUT1, GAUT10, GAUT11, GAUT14, GAUT15, GAUT6, GB2, GBF2, GC2, GCL1, GDI, GDPD4, GDU6,
GER1, GG1, GH3.1, GH3.3, GH9A1, GH9B1, GH9B18, GH9B5, GH9B7, GH9B8, GH9C3, GIK, GILP, GIP1, GLC, GLCAK, GlcNAc1pUT1, GlcNAc1pUT2, GLIP5, GLIP6, GLP9, GLR2.2, GLR2.5, GLR3.4, GLX1,
GLX2-1, GLX2-5, GLY3, GMII, GolS1, GolS2, GolS3, GONST2, GOS12, GPDHC1, GPP1, GR1, GRF1, GRF10, GRF9, GRP-3, GRP5, GRP9, GRX480, GSA1, GSA2, GSL04, GSL12, GSL8, GSTF10,
GSTF11, GSTF6, GSTF7, GSTT2, GSTU13, GSTU20, GSTU5, GSTU6, GSTU7, GT18, GTB1, GTE4, GTE6, GTE7, GTG2, GTR1, GulLO1, GulLO2, GXM2, H2AXA, HAC5, HAG1, HAI3, HAL3A, HAT14,
HB-12, HB-3, HB18, HBT, HCA2, HCD1, HCF136, HCF152, HDA9, HDG12, HDH, HEB2, HFR1, HGPT, HIPP20, HK3, HKL3, HMT3, HOL2, Hop2, HOS1, HP6, HPR3, HPY2, HRGP1,
HSF1, HSFA3, HSFA9, HSFB2A, HSP81-2, HT1, HTA12, HTA7, HTB2, HVA22A, HVA22C, HVA22D, HVA22E, HVA22K, HWI1, IAA19, IAA28, IAA29, IAA5, ICU2, IDD11, IDD16, IDD5, IDH-IV, IGMT3,
ILP1, IMD2, IMPA-9, IP5PII, IPT3, IQD11, IQD20, IQD23, IQD3, IRE, IRT2, IRT3, IRX15-L, ITPK4, JAX1, JAZ3, JAZ6, KCS19, KCS9, KDTA, KEA1, KIN1, KIN2, KING1, KNAT2,
KNAT3, KNATM, KOM, KT1, KT2/3, LAC16, LACS9, LARP6a, LAS, LBA1, LBD11, LBD16, LCAT3, LCR31, LCR63, LCR68, LCR69, LCR72, LCR75, LCR9, LDL1, LEA, LEA14, LEA18, LEA3,
LEA4-5, LEJ1, LGT9, LHCA1, Lhca6, LHCB6, LHT2, LIP2, LNO1, LOG1, LOH1, LOI1, LON2, LOX5, LPLAT1, LPPgamma, LRL3, LRS1, LSF1, LSH2, LST8-1, LSU3, LTI30, LTI78, LTO1,
LTP12, LTP2, LTPG2, LUP1, LYK4, MAF1, MAGO, MAMI, MAN1, MAN5, MAPKKK14, MAPKKK18, MAPKKK7, MAPR2, MBD10, MC2, MC9, MCA1, MCM10, MCM2, MCM5, MCM8, MCM9, MCT2, MDP40,
MEB1, MED32, MED9, MEE23, MEE25, MEE26, MEE27, MEE31, MEE4, MEE44, MEE48, MEE5, MEE53, MEE67, MEF20, MEI1, MEK1, MENG, MES10, MES3, MES5, MES6, MES9, MGD1, MGD2,
MGP1, MGT4, MGT7, MHX, MIR156d, MIR156g, MIR158b, MIR165b, MIR166d, MIR168b, MIR169e, MIR169f, MIR169h, MIR169k, MIR169l, MIR172b, MIR2111a, MIR319c, MIR390a, MIR398a, MIR777, MIR824, MIR835, MIR848, MIR868,
MIS12, MIZ1, MKK9, MLO4, MLO5, MLP28, MLP328, MOL1, MORF1, MORF3, MORF6, MOS2, MPK19, MPK20, MPK4, MRL7-L, MRLK, MRPL11, MSD1, MSH6, MSL3, MSR1, MSR2, MSS1, MST1,
MT1A, MT2A, mtACP3, MTHFR1, MTHFR2, mtHsc70-1, MTM1, MTO1, MTO3, MTR4, MUB5, MUR3, MYA2, MYB112, MYB119, MYB12, MYB14, MYB25, MYB3R-4, MYB3R-5, MYB46, MYB47, MYB5, MYB65, MYB86,
MYB99, MYBC1, MYC2, MYC3, NAC003, NAC005, NAC027, NAC048, NAC050, NAC058, NAC066, NAC069, NAD-ME2, NAGS1, NAKR2, NAP, NAP57, NAR1, NAS2, NAS4, NATA1, NBP35, NCRK, NDA2, NDB4,
NDF5, NDL2, NDL3, NDP1, NEK1, NEK3, NEK6, Nek7, NET1B, NF-YA10, NF-YB11, NF-YB2, NF-YB3, NF-YC1, NFU1, NFU4, NG1, NHL1, NIC2, NIC3, NIG, NIMIN1, NKS1, NLA, NMNAT,
NodGS, NP3, NPH4, NPX1, NRAMP2, NRP1, NRPB1, NRPB9B, NRPE7, NRS/ER, NRT1.7, NRT2.7, NRT2:1, NSH5, NTL8, NTMC2T2.1, NTMC2T4, NTMC2T5.2, NTRA, NUDT2, NUDX1, NUDX19, OBP1, OCT3, OEP16-1,
OEP37, OEP7, OFP13, OFP4, OFP6, OFP7, OFP8, OHP, OLEO4, OPR1, OPR2, OPT4, OSH1, OSM34, OTP84, OVA5, OZF2, OZS1, P1R3, PAB6, PAC, PAD2, PAG1, PAI2, PANK2,
PAO3, PAO5, PAP21, PAP22, PAP8, PAP9, PAPS3, PAR2, PAT2, PBC1, PBC2, PCL1, PDC3, PDCB1, PDE247, PDE338, PDF1.5, PDIL1-5, PDK, PDV1, PDX1.2, PELPK1, PELPK2, PERK10, PERK15,
PERK7, PERK8, PES2, PEX1, PEX12, PEX13, PEX3-1, PEX6, PFD1, PFI, PFK2, PFK3, PFK5, PFK7, PGGT-I, PGIP1, PGM, PGM2, PGPS2, PH1, PHB2, PHB4, PHOT2, Phox1, PHS1,
PHT1;7, PHT1;8, PHT1;9, PHT2;1, PHT3;1, PI-4KBETA2, PIA1, PIF3, PIL1, PIL6, PIN5, PIP1;4, PIP2;5, PIPK10, PIPK11, PIRL8, PIS2, PK1, PK1B, PKP-ALPHA, PKp3, PLA-I{beta]2, PLA-I{gamma}1, PLA2-ALPHA, PLA2-BETA,
PLAT2, PLDALPHA1, PLDP2, PLIM2b, PLP3a, PLP3b, PLSP1, PMAT2, PME1, PME38, PMEPCRF, PMP, PMSR1, PNC2, PNG1, PnsB1, PnsB2, PnsL2, POLA3, POLH, POM1, PORB, PP2-A1, PP2-A13, PP2-A3,
PP2-B11, PP2-B15, PP2-B6, PP2A-1, PP2C5, PP2CG1, PP7, PPa4, PPC4, PPL1, PPT2, PRA1.B1, PRA1.B2, PRA1.B4, PRA1.B6, PRA1.E, PRA1.G1, PRA8, PRF3, PRF4, PRF5, PrfB3, PRHA, PRK5, PRN,
PRORP3, PROT2, ProT3, PRP4, PRP40C, PS1, PSB29, PSBO1, PSBQA, PSK2, PSK5, PTAC13, PTAC3, PTAC5, PTP1, PTR1, PUB17, PUB18, PUB22, PUB43, PUB45, PUB9, PUM23, PUM24, PUP14,
PUT5, PUX3, PWP2, PYD1, PYD4, PYL11, PYL12, PYL13, PYL7, PYM, PYR4, PYRD, QUA1, QUA3, QUL1, RAB18, RAB1C, RABA1f, RABA1g, RABA2D, RABA3, RABG3c, RABH1a, RABH1d, RACK1C_AT,
RAD23A, RAD23B, RAD4, RAD9, RAE1, RALFL11, RALFL18, RALFL24, RALFL31, RANGAP1, RAP2.1, RAP2.10, RAP2.6, RAP2.9, RARE1, RAS1, RAV1, RBL3, RBL6, RCA, RCAR1, RCD1, RCI3, RD20, RD26,
RDUF2, RECA2, RECQ4A, RECQL2, REP, REV1, RFC3, RGF2, RGF5, RGF6, RGF9, RGL3, RGP2, RHA1, RHA3A, RHA3B, RHB1A, RHC2A, RHD1, RHM1, RHON1, RHS12, RHS8, RIBA2, RIC1,
RIC3, RIE1, RIN3, RKL1, RKP, RLK902, RLP13, RLP32, RLP33, RLP45, RMR1, RNS1, ROC3, ROC5, ROC7, ROD1, ROF1, ROL5, ROPGEF11, ROPGEF9, ROS3, RP1, RP2, RPA, RPA70C,
RPE, RPL18, RPL3B, RPL3P, RPN1B, RPS28, RPT4A, RR10, RRP4, RS31a, RSH4, RSZ22, RTFL19, RTFL20, RTNLB13, RWA2, S1P, SAMBA, SAMC1, SAP7, SAT32, SAUR26, SAUR27, SAUR28, SAUR29,
SCAMP2, SCL14, SCL21, SCL28, SCL30A, SCL8, SCP2, scpl31, scpl39, scpl48, scpl50, SCRL22, SCRL23, SD1-29, SD3, SDE5, SDH1-1, SDH2-1, SDIR1, SDN2, SDS, SEC15A, SEN2, SEP2, SEP4,
SERAT1;1, SERPIN1, SETH6, SEX1, SFGH, SFH3, SFR2, SGT, SGT1B, SHI, SHM4, SHN2, SHS1, SHV2, SHV3, SHY2, SIB1, SIEL, SIP1, SIP1A, SIP4, SIS, SK21, SK5, SKIP16,
SKP1, sks15, sks17, sks3, sks4, sks5, SKS6, SLAH1, SLD1, SLK1, SLOMO, SLP2, SMAP1, SMC3, SMC5, SMP1, SNOR95, SNRK2-8, SNRK2.1, SNRK2.5, SNRK2.7, SOL1, SOS2, SOS3, SP1L2,
SP1L5, SPA2, SPDS3, SPHK2, SPL7, SPPL3, SPPL5, SPS2, SPS2F, SPY, SQP2, SQS2, SR34a, SRF8, SRG1, SRO1, SRO3, SRO5, SRPK4, SRS2, SRS3, SRS7, SRT1, SS1, SSI2,
ST2A, STIPL1, STL2P, STN7, STOMAGEN, STR16, STV1, STY1, STY2, STZ, SULTR1;3, SULTR3;1, SUMO3, SUN2, SUS2, SUT2, SUVR4, SVL4, SVR1, SWEET1, SWEET10, SWI3B, SYP111, SYP123, SYP21,
SYP32, SYP42, SYP61, SYP72, SYTA, SYTC, TAF12, TAF13, TAF2, TAF8, TAG1, TAP38, TAPX, TAS1B, TAS3b, TBL16, TBL19, TBL2, TBL20, TBL23, TBL24, TBL25, TBL28, TBL38, TBL41,
TCP10, TCP11, TCP17, TCP20, TCP8, TEM1, TES, TET13, TET14, TET2, TET3, TEX1, TFIIIA, TGA1, TGA3, TGA7, TGH, TH9, THA2, THH1, THIC, THM1, THO1, THO5, Tic20-I,
Tic20-II, TIM13, TIM17-1, TIM50, TIP2, TLL1, TLP-3, TLP1, TLP2, TMT2, TMT3, TOC64-III, TOC64-V, TOM2A, TOM3, TOM6, TOP3A, TOPP7, TOPP9, TOR, TPI, TPPI, TPR16, TPR2, TPR3,
TPR7, TRANS11, TRM10, TRM13, TRM15, TRM21, TRM4, TRM5, TRO, TROL, TRP1, TRS120, TRX z, TRX-M4, TRX5, TRXF1, TRZ1, TSF, TTG2, TTL4, TTN1, TUA3, TUA5, Tudor2, TXND9,
U2.2, U2AF35B, UBC1, UBC12, UBC13, UBC17, UBL5, UBP13, UBP1A, UBP20, UBP25, UBP7, UCC3, UCP3, UDG4, UGD2, UGT72B3, UGT72E1, UGT73C7, UGT73D1, UGT76E1, UGT76E11, UGT78D3, UGT85A5, UMAMIT11,
UMAMIT16-psi, UMAMIT26, UMAMIT29, UMAMIT32, UMAMIT44, UNE18, UNE9, UNG, UPL2, URH1, USP, UTR1, UVI4, VAB1, VDAC2, VDAC5, VEP1, VHA-A2, VHP2;2, VIK, VIP2, VLN3, VPS20.1, VPS25, VPS35C,
VPS46.2, VPS54, WAG2, WCRKC1, WEB1, WIN1, WIP3, WIP4, WNK4, WNK7, WOX5, WOX7, WRKY15, WRKY19, WRKY2, WRKY25, WRKY26, WRKY4, WRKY46, WRKY59, WRKY67, WRKY75, WRKY8, WUS, WVD2,
XIB, XIP1, XLG2, XND1, XPB2, XRN3, XT1, XT2, XTH12, XTH13, XTH20, XTH24, XTH30, XTH31, XTH6, XTH8, XXT4, XXT5, XYP1, YAB5, YLS9, YSL5, YUC4, YUC7, YUC8,
ZAR1, ZAT6, ZCF61, ZEU1, ZF14, ZF2, ZIP3, ZIP4, ZIP5, ZWI, ZYP1a
